Gene list: sterol binding (GO:0032934)
Species: Caenorhabditis elegans
Database: WormEnrichr library GO Molecular Function GeneRIF Predicted zscore
Set type: genes predicted for the term from their co-expression with genes already linked to it

Genes (200):
aakg-1, abts-3, adm-2, akap-1, B0546.3, bam-2, bug-1, C24A8.6, C32F10.4, C33E10.4, C34B4.2, C34F6.10, C36E8.4, C44H9.5, C45G7.13, camt-1, CC8.2, ccch-1, cebp-1, ckk-1, ckr-2, clp-4, crh-1, crim-1, D1054.5,
daf-4, daf-5, dip-2, dkf-2, dlk-1, drh-2, efk-1, egl-10, egl-19, egl-4, egl-44, egl-8, emb-8, ets-4, exc-5, exp-1, F09E5.12, F09G2.1, F26F12.3, F28C1.3, F31F7.1, F32B5.6, F46G10.2, F59E12.6, fbxl-1,
fnip-2, frm-1, frm-10, frm-7, gcy-28, gfrl-1, gon-2, gpcp-1, hda-4, hgap-2, hif-1, hlh-30, inx-10, ipla-2, ist-1, jph-1, K02A6.3, K02D10.4, K05F1.6, K09F6.10, K09F6.9, kcc-2, kin-1, kin-29, klp-4,
kpc-1, kqt-2, let-23, let-756, lfe-2, lin-14, lin-59, lpin-1, lpr-2, lst-6, M02E1.1, mak-1, mdl-1, mef-2, mig-38, mlk-1, mml-1, mnk-1, mpz-1, mrp-2, mth-2, ncl-1, ncr-1, ndnf-1, nhl-2,
nhr-105, nhr-130, nhr-19, nhr-3, nhr-4, nhr-45, nhr-5, nhr-88, nhx-4, nog-1, npr-14, npr-28, nrx-1, nurf-1, nxf-1, olrn-1, pac-1, pad-1, par-1, pde-2, pde-4, pde-6, pdfr-1, pef-1, pek-1,
pezo-1, phkb-1, pitp-1, pkc-1, pkg-2, plc-1, pld-1, plx-1, pod-2, prk-1, ptp-1, ptp-3, R04E5.8, R05G6.10, R06C1.6, R11F4.1, rbc-1, rbf-1, rgs-4, rpi-2, rpm-1, saeg-1, sea-2, sipa-1, sma-10,
sma-9, spsb-1, spv-1, syx-2, T04C9.1, T05C12.8, T05C3.2, T13H5.1, T27F6.8, T28B11.1, tax-6, tbc-14, tent-5, toe-4, tos-1, tpa-1, tps-1, tps-2, trpp-8, tub-2, unc-103, unc-13, unc-14, unc-16, unc-2,
unc-23, unc-26, unc-49, unc-53, unc-73, unc-94, unk-1, vhp-1, wdfy-3, xbx-5, Y105C5A.15, Y34D9A.8, Y43F8C.3, Y54G2A.11, Y57E12AL.3, Y57G11C.18, Y70G10A.3, Y71G10AR.4, ZC239.6, ZC443.3, zfh-2, zfp-1, ZK470.2, ztf-17, ztf-7
